Organism: Rattus norvegicus
Source: Gene Ontology annotations
Aspect: biological process
Evidence codes: IEA electronic annotation; ISO sequence orthology

Genes annotated directly (1):
- Stc1 (stanniocalcin 1): involved in, IEA; ISO

GO term: growth plate cartilage axis specification
The establishment, maintenance and elaboration of the columnar cartilage along the axis of a long bone that contributes to bone growth.
Identifier: GO:0003421
Parent terms: is a axis specification; part of growth plate cartilage morphogenesis
